Disease: Adolescent Obesity
Species: Homo sapiens
Database: DisGeNET, all sources
UMLS: C4317171
Class: Disease or Syndrome

Score 0.3 or more (4):
- APOA1 (apolipoprotein A1)
- CETP (cholesteryl ester transfer protein)
- FTO (FTO alpha-ketoglutarate dependent dioxygenase)
- APOA5 (apolipoprotein A5)

Score below 0.1, mostly text-mined (14):
- IL6 (interleukin 6)
- BRCA1 (BRCA1 DNA repair associated)
- CRP (C-reactive protein)
- GCG (glucagon)
- HLA-A (major histocompatibility complex, class I, A)
- HLA-DRB1 (major histocompatibility complex, class II, DR beta 1)
- LEP (leptin)
- MCL1 (MCL1 apoptosis regulator, BCL2 family member)
- MTNR1B (melatonin receptor 1B)
- OPRM1 (opioid receptor mu 1)
- PLG (plasminogen)
- ADIPOQ (adiponectin, C1Q and collagen domain containing)
- IRX3 (iroquois homeobox 3)
- PNPLA3 (patatin like domain 3, 1-acylglycerol-3-phosphate O-acyltransferase)
